OBSCN (obscurin, cytoskeletal calmodulin and titin-interacting RhoGEF)
Homo sapiens, KEA3, BioGRID 2021 library

Content: binding partners from BioGRID

Interacting proteins (32):
ACOT13, ANK1, ATXN1, BRCA1, BTBD8, CDCA5, DCAF15, DNAJB5, FGFR1, GAPDH, H2BC21, HNRNPD, HNRNPH1, HNRNPL, HSF2, KCTD6, LCOR, LYPD4, MOV10, MPG, MTDH, NPPA, NXF1, PCNA, RNF123,
RPA1, TCOF1, TTN, UBE2A, USP14, VIRMA, VPS18
